Dyrk2
Mus musculus, miEAA, NPInter mature

microRNAs (19):
- mmu-miR-103-3p
- mmu-miR-107-3p
- mmu-miR-1192
- mmu-miR-1197-3p
- mmu-miR-132-3p
- mmu-miR-181a-5p
- mmu-miR-181b-5p
- mmu-miR-181c-5p
- mmu-miR-181d-5p
- mmu-miR-187-3p
- mmu-miR-212-3p
- mmu-miR-23a-3p
- mmu-miR-23b-3p
- mmu-miR-326-3p
- mmu-miR-329-3p
- mmu-miR-330-3p
- mmu-miR-362-3p
- mmu-miR-455-3p
- mmu-miR-495-3p
